# alpha-catenin binding

Organism: Mus musculus
Source: Gene Ontology annotations
Aspect: molecular function
Evidence codes: IBA biological aspect of ancestor; IDA direct assay; IEA electronic annotation; IPI physical interaction; ISO sequence orthology; ISS sequence or structural similarity

Binding to catenin complex alpha subunit.

Genes annotated directly (12):
- Pkp2 (plakophilin 2): enables, IEA; ISO
- Ptprt (protein tyrosine phosphatase receptor type T): enables, IDA PMID:16973135; IEA; ISO
- Cdh26 (cadherin-like 26): enables, ISS; IEA; ISO
- Cdh24 (cadherin-like 24): enables, ISO
- Ajuba (ajuba LIM protein): enables, IDA PMID:12417594; ISO; IEA
- Ctnnb1 (catenin beta 1): enables, IDA PMID:12432063; IPI with UniProtKB:Q54MH2 PMID:21393547; IBA; ISO; 1 more
- Vcl (vinculin): enables, IBA; ISO
- Cdh1 (cadherin 1): enables, IPI with Ctnna1 (has input Ctnna1) PMID:8853988
- Jup (junction plakoglobin): enables, IPI with Ctnna1 (has input Ctnna1) PMID:14579029; IBA; IEA; ISO
- Numb (NUMB endocytic adaptor protein): enables, IPI with Ctnna1 (has input Ctnna1) PMID:17589506
- Pkp3 (plakophilin 3): enables, IEA; ISO
- Cdh2 (cadherin 2): enables, IEA; ISO

Identifier: GO:0045294
Parent terms: is a protein binding
